Organism: Drosophila melanogaster
Source: FlyEnrichr library GO Molecular Function 2018
Set type: genes annotated to a Gene Ontology molecular function

Genes (17):
- Atac2 (Ada2a-containing complex component 2)
- CG1894 (uncharacterized protein)
- CG8677 (uncharacterized protein)
- chm (chameau)
- dgt1 (dim gamma-tubulin 1)
- enok (enoki mushroom)
- Gcn5 (Gcn5 acetyltransferase)
- Hat1 (Histone acetyltransferase 1)
- mof (males absent on the first)
- Naa40 (N(alpha)-acetyltransferase 40)
- Naa60 (N(alpha)-acetyltransferase 60)
- nsl1 (non-specific lethal 1)
- Rcd1 (Reduction in Cnn dots 1)
- Rcd5 (Reduction in Cnn dots 5)
- Taf1 (TBP-associated factor 1)
- Tip60 (Tat interactive protein 60kDa)
- tth (toothrin)

Gene set: H4 histone acetyltransferase activity (GO:0010485)
